# ML 10302

Organism: Homo sapiens
Source: DSigDB
Evidence: PubChem bioassay activity

Targets (4):
- CBX1 (chromobox 1): Potency 0.006 uM
- HTR4 (5-hydroxytryptamine receptor 4)
- CYP3A4 (cytochrome P450 family 3 subfamily A member 4): Potency 15.8489 uM
- FEN1 (flap structure-specific endonuclease 1): Potency 10.6213 uM
